Gene list: Proteins Involved in Cataract
Species: Homo sapiens
Database: Enrichr library Elsevier Pathway Collection
Set type: genes taking part in a curated pathway
Resource: http://www.transgene.ru/disease-pathways/

Genes (94):
COL18A1, ALDH3A1, CRYGEP, TGFB1, SRC, BUB3, SORD, CRYBA1, LIM2, CRYBB1, F2, PTK2, GJA1, PRDX6, FOSB, GALT, IDO1, CRYZ, CRYGD, GSR, IGF1, CRYGC, SIL1, MET, SOD1,
VEGFA, BFSP1, DHCR24, BFSP2, COL4A2, NFAT5, COL4A4, GALK1, HYCC1, PITX3, SPARC, APP, IFNG, CAST, CAT, CRYBB3, SIX5, GJA8, TGFB2, CRYGS, COL4A3, INS, CRYGB, MAP2K1, GPX1,
FTL, AQP1, ANK2, CST2, SNCA, HGF, MIP, ALDH1A1, CDH1, SMAD4, MSRA, NR3C1, TGM2, CRYBA4, CAPN3, CAPNS1, SLC16A12, MMP3, HIP1, CAPN2, AGER, CRYBB2, POLB, HSF4, ATP1A1,
FGF2, PAX6, NOS2, CTNNA2, CRYAA, SLC4A4, FOXE3, GJA3, IRS1, SLC5A3, NHS, ARIH1, SIRT1, PLG, MMP9, CAPN10, CRYAB, ABCB1, VIM
